congenital diarrhea 5 with tufting enteropathy
Mus musculus, Rat Genome Database disease ontology annotations

A congenital diarrhea characterized by intractable diarrhea of infancy with villous atrophy, absence of inflammation, and intestinal epithelial cell dysplasia manifesting as focal epithelial tufts in the duodenum and jejunum that has material basis in homozygous or compound heterozygous mutation in the EPCAM gene on chromosome 2p21.

Identifier: DOID:0060776
Synonyms: congenital diarrhoea 5 with tufting enteropathy; congenital familial intractable diarrhea with epithelial or epithelium abnormalities; congenital familial intractable diarrhoea with epithelial or epithelium abnormalities; congenital tufting enteropathy; CTE; DIAR5
Parent terms: is a autosomal recessive disease; is a congenital diarrhea; is a Malabsorption Syndromes; is a Infantile Diarrhea
Evidence codes: IAGP association of genotype and phenotype; ISO sequence orthology

Genes annotated directly (2):
- Dgat1 (diacylglycerol O-acyltransferase 1): ISO from ClinVar PMID:25741868
- Epcam (epithelial cell adhesion molecule): IAGP from MouseDO; ISO from CTD; ISO from OMIM; 1 more
